Organism: Homo sapiens
Source: GeneSigDB
Tissue: Leukemia
Study organism: Human
Platform: affy_U133A
Source paper: PMID 16423987, SuppTable3f1

Genes (14):
- CALD1 (caldesmon 1)
- CTNNA1 (catenin alpha 1)
- DUSP10 (dual specificity phosphatase 10)
- KCNK5 (potassium two pore domain channel subfamily K member 5)
- LGALS8 (galectin 8)
- MECOM (MDS1 and EVI1 complex locus)
- PCNA (proliferating cell nuclear antigen)
- PIM1 (Pim-1 proto-oncogene, serine/threonine kinase)
- PKIG (cAMP-dependent protein kinase inhibitor gamma)
- PRPS1 (phosphoribosyl pyrophosphate synthetase 1)
- SEMA4C (semaphorin 4C)
- SRGN (serglycin)
- SWAP70 (switching B cell complex subunit SWAP70)
- WSB2 (WD repeat and SOCS box containing 2)

Signature: Leukemia_Erkeland06_21genes
Supplementary Table 3f. Genes present in VIS identified in the Gr 1.4 model and differentially expressed in the pediatric AML dataset.
